Compound: pramipexole
Species: Homo sapiens
Database: DSigDB
Evidence: approved drug, PubChem bioassay activity

Targets (4):
- DRD2 (dopamine receptor D2): EC50 0.005 uM; Ki 0.021 uM; EC50 0.027 uM; Ki 1.9 uM
- DRD3 (dopamine receptor D3): Ki 0.00088 uM; EC50 0.001 uM; EC50 0.0015 uM; Ki 0.0085 uM
- DRD4 (dopamine receptor D4): Ki 0.0081 uM; EC50 0.015 uM; Ki 0.13 uM
- TDP1 (tyrosyl-DNA phosphodiesterase 1): Potency 16.7889 uM
